Organism: Caenorhabditis elegans
Source: Alliance of Genome Resources disease annotations
Evidence codes: IEA electronic annotation

Associated genes (59):
- sma-4 (Dwarfin sma-4;MH2 domain-containing protein): marker via orthology, IEA based on SMAD4 (Hsa)
- ZK892.4 (CaiB/baiF CoA-transferase family protein ZK892.4): marker via orthology, IEA based on AMACR (Hsa)
- mek-1 (Dual specificity mitogen-activated protein kinase kinase mek-1): marker via orthology, IEA based on MAP2K7 (Hsa)
- nhr-136 (Nuclear hormone receptor family member nhr-136;Nuclear receptor domain-containing protein): marker via orthology, IEA based on Rxra (Rno)
- nhr-173 (Nuclear receptor): marker via orthology, IEA based on Rxra (Rno)
- nhr-148 (Nuclear Hormone Receptor family): marker via orthology, IEA based on Rxra (Rno)
- ttm-1 (Zinc transporter ttm-1): marker via orthology, IEA based on SLC30A4 (Hsa)
- nhr-36 (Nuclear hormone receptor E75): marker via orthology, IEA based on Rxra (Rno)
- exo-3 (DNA-(apurinic or apyrimidinic site) endonuclease;exodeoxyribonuclease III): marker via orthology, IEA based on APEX1 (Hsa) | implicated via orthology, IEA based on APEX1 (Hsa)
- nhr-129 (Nuclear Hormone Receptor family): marker via orthology, IEA based on Rxra (Rno)
- cri-2 (Putative metalloproteinase inhibitor tag-225): marker via orthology, IEA based on TIMP4 (Hsa)
- air-2 (Aurora/IPL1-related protein kinase 2): marker via orthology, IEA based on AURKA (Hsa), AURKB (Hsa)
- sek-1 (Dual specificity mitogen-activated protein kinase kinase sek-1): implicated via orthology, IEA based on MAP2K6 (Hsa)
- nhr-208 (Nuclear Hormone Receptor family): marker via orthology, IEA based on Rxra (Rno)
- C24A3.4 (Alpha-methylacyl-CoA racemase): marker via orthology, IEA based on AMACR (Hsa)
- cfz-2 (Frizzled-2): marker via orthology, IEA based on FZD4 (Hsa)
- ver-4 (Tyrosine-protein kinase receptor ver-4): marker via orthology, IEA based on FLT1 (Hsa)
- atm-1 (Serine/threonine-protein kinase ATM): marker via orthology, IEA based on ATM (Hsa)
- pho-6 (Lysosomal acid phosphatase): implicated via orthology, IEA based on ACP3 (Hsa)
- nhr-60 (Nuclear hormone receptor family member nhr-60): marker via orthology, IEA based on Rxra (Rno)
- nhr-93 (Nuclear Hormone Receptor family): marker via orthology, IEA based on Rxra (Rno)
- lin-17 (Frizzled-4): marker via orthology, IEA based on FZD4 (Hsa)
- cki-1 (Cyclin-dependent kinase inhibitor 1): marker via orthology, IEA based on CDKN1B (Hsa)
- nhr-149 (NR LBD domain-containing protein;Nuclear Hormone Receptor family): marker via orthology, IEA based on Rxra (Rno)
- egl-17 (uncharacterized protein): marker via orthology, IEA based on FGF8 (Hsa)
- nhr-154 (Nuclear hormone receptor family member nhr-154): marker via orthology, IEA based on Rxra (Rno)
- ver-1 (Protein ver-1): marker via orthology, IEA based on FLT1 (Hsa)
- mkk-4 (MAP kinase kinase mkk-4): marker via orthology, IEA based on MAP2K4 (Hsa)
- hda-3 (Histone deacetylase): marker via orthology, IEA based on HDAC1 (Hsa)
- mys-1 (Histone acetyltransferase Tip60 homolog): marker via orthology, IEA based on KAT5 (Hsa)
- nhr-147 (Nuclear Hormone Receptor family): marker via orthology, IEA based on Rxra (Rno)
- nhr-209 (Nuclear hormone receptor family member nhr-209): marker via orthology, IEA based on Rxra (Rno)
- Y105C5A.24 (Protein kinase domain-containing protein): implicated via orthology, IEA based on MAP3K7 (Hsa)
- sod-3 (Superoxide dismutase): implicated via orthology, IEA based on SOD2 (Hsa)
- nhr-221 (Nuclear Hormone Receptor family): marker via orthology, IEA based on Rxra (Rno)
- ver-3 (Tyrosine-protein kinase receptor ver-3): marker via orthology, IEA based on FLT1 (Hsa)
- daf-4 (Cell surface receptor daf-4;Serine/threonine-protein kinase receptor;receptor protein serine/threonine kinase): implicated via orthology, IEA based on ACVR2A (Hsa)
- nhr-206 (Nuclear receptor): marker via orthology, IEA based on Rxra (Rno)
- nhr-141 (Nuclear Hormone Receptor family): marker via orthology, IEA based on Rxra (Rno)
- sek-6 (mitogen-activated protein kinase kinase): marker via orthology, IEA based on MAP2K4 (Hsa)
- F59F5.3 (Protein kinase domain-containing protein): marker via orthology, IEA based on CSF1R (Hsa)
- hda-1 (Histone deacetylase 1): marker via orthology, IEA based on HDAC1 (Hsa)
- pho-8 (intestinal acid PHOsphatase): implicated via orthology, IEA based on ACP3 (Hsa)
- jun-1 (BZIP domain-containing protein;Transcription factor jun-1): implicated via orthology, IEA based on JUN (Hsa) | marker via orthology, IEA based on JUN (Hsa)
- daf-2 (Insulin-like receptor subunit beta;Protein kinase domain-containing protein;receptor protein-tyrosine kinase): marker via orthology, IEA based on INSR (Hsa)
- sod-2 (Superoxide dismutase): implicated via orthology, IEA based on SOD2 (Hsa)
- nhr-207 (Nuclear receptor): marker via orthology, IEA based on Rxra (Rno)
- try-3 (Peptidase S1 domain-containing protein): marker via orthology, IEA based on PRSS2 (Hsa)
- nhr-168 (Nuclear Hormone Receptor family): marker via orthology, IEA based on Rxra (Rno)
- phb-1 (Mitochondrial prohibitin complex protein 1): marker via orthology, IEA based on PHB1 (Hsa)
- nhr-116 (Nuclear receptor): marker via orthology, IEA based on Rxra (Rno)
- manf-1 (Mesencephalic astrocyte-derived neurotrophic factor homolog): implicated via orthology, IEA based on MANF (Hsa)
- pho-5 (Putative acid phosphatase 5): implicated via orthology, IEA based on ACP3 (Hsa)
- cdk-1 (Cyclin-dependent kinase 1): implicated via orthology, IEA based on CDK1 (Hsa)
- try-1 (Peptidase S1 domain-containing protein): marker via orthology, IEA based on PRSS8 (Hsa)
- mdf-1 (uncharacterized protein): implicated via orthology, IEA based on MAD1L1 (Hsa)
- lin-44 (Abnormal cell lineage protein 44): marker via orthology, IEA based on WNT11 (Hsa)
- cki-2 (Cyclin-dependent kinase inhibitor domain-containing protein): marker via orthology, IEA based on CDKN1B (Hsa)
- nhr-152 (Nuclear Hormone Receptor family): marker via orthology, IEA based on Rxra (Rno)

Further genes annotated to more specific terms (233):
eif-3.H, apr-1, srdf-2.1, jmjd-1.2, rbr-2, Y32F6B.1, ZK1127.3, phlp-2, sma-5, pho-11, cav-1, zmp-1, chaf-2, egl-15, ZC443.1, pho-12, efl-2, piit-1, T15B7.1, C01G5.5, gap-2, gst-10, mek-2, set-28, rpm-1,
hif-1, F56A4.3, zmp-6, chkr-2, cye-1, kin-32, paqr-1, chil-11, jmjd-3.2, chil-17, rpms-1, tsp-5, paqr-2, F11E6.8, rtel-1, utx-1, lip-1, tbb-1, cyb-2.2, mec-6, daf-16, lbp-8, cyp-13B2, C07D8.6, hpl-2,
tsp-6, poml-4, ced-2, cyp-13A4, cav-2, sars-1, mpk-2, cdc-25.1, lig-4, C36B7.2, mdl-1, cyp-13A8, mec-7, sma-2, ced-9, tsp-8, pop-1, enol-1, gst-41, top-2, exc-15, akt-1, jmjd-1.1, sir-2.1, hmr-1,
acs-17, pat-4, cnt-2, nas-14, mpk-1, cyp-13A7, chil-15, vab-1, met-2, mlt-11, elac-2, pms-2, poml-2, smd-1, cyp-13A6, amph-1, csp-1, chil-24, msh-2, cyp-13A12, ssu-1, jmjd-2, atf-4, Y46B2A.3, let-60,
tag-290, ced-3, chd-1, cnp-2, ehbp-1, pamn-1, xpd-1, cdk-12, tsg-101, sos-1, trt-1, lin-35, bir-1, chk-2, hum-8, src-2, nex-2, zfh-2, tbb-2, bag-1, tig-2, let-92, swsn-4, chil-23, tbb-4,
cyp-25A4, lbp-7, let-363, chil-18, cyp-13A10, bir-2, timp-1, F09C12.2, snr-6, cdk-4, ZK686.3, unc-116, cyb-1, sem-5, pax-3, cyb-2.1, eaf-1, gst-23, cyp-31A2, acs-4, cdc-25.2, zmp-5, lex-1, lin-45, cyp-25A3,
hmp-2, dbl-1, pkc-2, spr-2, daf-18, ZK1251.3, plk-2, set-16, cyp-29A4, F40A3.3, exc-5, cht-1, C56G3.2, csp-2, vdac-1, rsf-1, pgal-1, him-10, hrpk-1, C54G4.4, akt-2, pdk-1, hda-2, F56A4.4, cya-1,
mes-2, spe-15, let-23, prp-8, vgln-1, plk-3, ast-1, nhr-48, sta-1, let-756, F53F1.2, cyp-13A11, gst-25, hlh-2, eef-2, cyp-13A2, gldi-7, plk-1, cdc-25.3, adsl-1, let-607, lrp-2, chil-13, cyp-13B1, bmk-1,
cyd-1, tpa-1, hpl-1, brc-1, nas-15, cyp-13A1, skpt-1, srdf-2.2, ben-1, cyp-13A5, gst-1, nas-13, efl-1, cdc-25.4, cbp-1, Y45G12C.3, ndk-1, pvf-1, F21G4.1, chil-2, age-1, hmp-1, sbp-1, daf-12, aap-1,
poml-3, pole-1, set-9, src-1, dpl-1, chil-8, F01F1.15, cyp-13A3

Disease: prostate disease
Pathological processes involving the PROSTATE or its component tissues.
Identifier: DOID:47
Synonyms: prostatic disease; prostatic diseases
Parent terms: is a male reproductive system disease
Child terms with annotated genes: prostatic hypertrophy (22); prostatitis (2); Prostatic Neoplasms (285)
